RP11-482M8.1
Homo sapiens, miEAA, NPInter mature

microRNAs (11):
- hsa-miR-151b
- hsa-miR-151a-3p
- hsa-miR-16-1-3p
- hsa-miR-3139
- hsa-miR-424-5p
- hsa-miR-195-3p
- hsa-miR-708-3p
- hsa-miR-15b-5p
- hsa-miR-497-3p
- hsa-miR-28-3p
- hsa-miR-503-3p
